# DG_204, allen brain

Organism: Homo sapiens
Source: Human Reference Atlas ASCT+B tables
Organ: allen brain
References: Siletti, Kimberly et al. 2022. "Transcriptomic diversity of cell types across the adult human brain." bioRxiv. https://doi.org/10.1101/2022.10.12.511898; https://doi.org/10.1101/2022.10.12.511898

Gene markers (4):
LINC00499, CASC6, TTR, RP11-287J11.1

Located in: hippocampal gyrus (formation)
